2,2-Dimethyl-N-(2,4,6-trimethoxyphenyl)dodecanamide
Homo sapiens, DSigDB

Evidence: PubChem bioassay activity

Targets (4):
- EZH2 (enhancer of zeste 2 polycomb repressive complex 2 subunit)
- TDP1 (tyrosyl-DNA phosphodiesterase 1): Potency 10.0 uM
- CYP3A4 (cytochrome P450 family 3 subfamily A member 4): Potency 7.9433 uM
- USP1 (ubiquitin specific peptidase 1): Potency 44.6684 uM
